GO term: telomere maintenance
Species: Candida dubliniensis CD36
Database: Gene Ontology annotations
Description: Any process that contributes to the maintenance of proper telomeric length and structure by affecting and monitoring the activity of telomeric proteins, the length of telomeric DNA and the replication and repair of the DNA. These processes includes those that shorten, lengthen, replicate and repair the telomeric DNA sequences.
Identifier: GO:0000723
Parent terms: is a DNA metabolic process; is a telomere organization
Child terms with annotated genes: telomere capping (1)
Aspect: biological process
Evidence codes: IEA electronic annotation

Genes annotated directly: acts upstream of or within, IEA (8):
- CD36_25080 (uncharacterized protein)
- CD36_65610 (uncharacterized protein)
- DDC1 (Ddc1p)
- RFA1 (replication factor A subunit protein)
- MEC3 (Mec3p)
- TBF1 (Tbf1p)
- RAD51 (recombinase)
- SMT3 (SUMO family protein)

Further genes annotated to more specific terms (1):
- TEN1 (Ten1p)
